Organism: Mus musculus
Source: miEAA, GO Annotations indirect mature

microRNAs (10):
- mmu-miR-133a-3p
- mmu-miR-150-5p
- mmu-miR-223-3p
- mmu-miR-23a-3p
- mmu-miR-24-3p
- mmu-miR-3110-5p
- mmu-miR-425-5p
- mmu-miR-5125
- mmu-miR-5127
- mmu-miR-7b-5p

microRNA set: apoptosome (GO:0043293)
